Organism: Mus musculus
Source: MSigDB 2026.2.Mm, GO biological process

Members (15):
- Cga (glycoprotein hormones, alpha subunit)
- Crh (corticotropin releasing hormone)
- Crhr2 (corticotropin releasing hormone receptor 2)
- Foxd1 (forkhead box D1)
- Foxl2 (forkhead box L2)
- Gm28040
- Lep (leptin)
- Oprk1 (opioid receptor, kappa 1)
- Oprm1 (opioid receptor, mu 1)
- Smad4 (SMAD family member 4)
- Tacr2 (tachykinin receptor 2)
- Tacr3 (tachykinin receptor 3)
- Tbx3 (T-box 3)
- Tmf1 (TATA element modulatory factor 1)
- Ucn2 (urocortin 2)

Set: GOBP_LUTEINIZING_HORMONE_SECRETION
luteinizing hormone secretion
Exact source: GO:0032275
